# cyclin-dependent protein serine/threonine kinase regulator activity

Organism: Caenorhabditis elegans
Source: Gene Ontology annotations
Aspect: molecular function
Evidence codes: IBA biological aspect of ancestor; IDA direct assay; IEA electronic annotation; ISS sequence or structural similarity

Modulates the activity of a cyclin-dependent protein serine/threonine kinase, enzymes of the protein kinase family that are regulated through association with cyclins and other proteins.

Genes annotated directly (3):
- cyb-1 (G2/mitotic-specific cyclin-B1): enables, IDA PMID:19829076; IBA
- cyb-3 (G2/mitotic-specific cyclin-B3): enables, IDA PMID:19829076; IEA; IBA
- cye-1 (G1/S-specific cyclin-E): enables, IDA PMID:12606285; IBA; ISS PMID:10952902

Genes annotated directly: enables, IEA; IBA (5):
- cya-1 (G2/mitotic-specific cyclin-A1)
- cic-1 (Cyclin-C)
- cyb-2.1 (G2/mitotic-specific cyclin-B)
- cyl-1 (Cyclin L homolog cyl-1)
- cyh-1 (Cyclin-H)

Genes annotated directly: enables, IEA (5):
ccnk-1, cit-1.1, cit-1.2, cks-1, Y71G12B.27

Genes annotated directly: enables, IBA (9):
- F09G2.2 (Protein CNPPD1)
- cyd-1 (G1/S-specific cyclin-D)
- T24A6.1 (GNAT family N-acetyltransferase)
- cyb-2.2 (Cyclin N-terminal domain-containing protein)
- cya-2 (Cyclin-like domain-containing protein)
- T12C9.7 (CYCLIN domain-containing protein;Cyclin-like domain-containing protein)
- T07F10.5 (BRCT domain-containing protein)
- F08F1.9 (Cyclin-like domain-containing protein)
- R02F2.1 (Cyclin-like domain-containing protein)

Further genes annotated to more specific terms (6):
cdka-1, cki-1, cyy-1, mnat-1, wee-1.3, Y39E4B.6

Identifier: GO:0016538
Parent terms: is a cyclin-dependent protein kinase regulator activity
Child terms with annotated genes: cyclin-dependent protein serine/threonine kinase inhibitor activity (3); cyclin-dependent protein serine/threonine kinase activator activity (8)
